Phenotype: resistance to chemicals: decreased (trabectedin)
Species: Saccharomyces cerevisiae S288C
Database: Saccharomyces Genome Database phenotype annotations
Parent terms: is a resistance to chemicals: decreased

Genes whose perturbation gives this phenotype (2):
- NPL3 (mRNA-binding protein NPL3): null, systematic mutation set PMID:24240235
- RAD52 (recombinase RAD52): null, classical genetics PMID:30552231
